Gene set: Benign Teratoma
Species: Homo sapiens
Database: Harmonizome dataset DisGeNET Gene-Disease Associations
Link: https://www.disgenet.org/browser/0/1/0/C1879828
Set type: disease
Association: gene-disease associations curated from genetic association studies
Measurement: genetic association by data aggregation from genome-wide association and other genetic association studies

Genes (10):
A1CF, ASIP, ASPA, ASPM, ATG5, BCR, C3, HDAC1, MLH1, ROPN1L
